Branchial arch defects
Homo sapiens, Enrichr library Rare Diseases GeneRIF Gene Lists

Set type: genes associated with a disease
Resource: https://www.ncbi.nlm.nih.gov/gene/about-generif

Genes (33):
CXCL12, ISM1, OTX2, GLI2, ARNT2, CYP26C1, PBX1, TCOF1, TSHZ1, EYA1, PLCB4, SATB2, TP63, MMACHC, THAP11, HAND2, TFAP2A, IRX5, FBLN7, DLX6, RBCK1, DLX2, KCNH2, DLX5, PUF60,
RAI1, TMEM87B, SNRPB, SHARPIN, CHD7, SIX1, SIX5, GNAI3
